Organism: Xenopus tropicalis
Source: Alliance of Genome Resources disease annotations
Evidence codes: IEA electronic annotation

Associated genes (2):
- pik3cg (phosphatidylinositol-4,5-bisphosphate 3-kinase catalytic subunit gamma): implicated via orthology, IEA based on PIK3CG (Hsa)
- aicda (activation-induced cytidine deaminase): marker via orthology, IEA based on AICDA (Hsa)

Disease: swine influenza
An influenza that results in infection located in respiratory tract of pigs and humans, has material basis in Influenza C virus (Gammainfluenzavirus influenzae), or has material basis in Influenza A virus (Alphainfluenzavirus influenzae) including subtypes (H1N1, H1N2, H3N1, H3N2, and H2N3), which are transmitted by direct contact with infected pigs. The infection in humans has symptom fever, has symptom lethargy, has symptom lack of appetite, has symptom coughing, has symptom runny nose, has symptom sore throat, has symptom nausea, has symptom vomiting, and has symptom diarrhea.
Identifier: DOID:0050211
Parent terms: is a influenza
